GO term: potassium channel activity
Species: Xenopus laevis
Database: Gene Ontology annotations
Description: Enables the energy-independent facilitated diffusion of a potassium ion through a transmembrane aqueous pore or channel.
Identifier: GO:0005267
Parent terms: is a monoatomic cation channel activity; is a potassium ion transmembrane transporter activity
Child terms with annotated genes: voltage-gated potassium channel activity (85); calcium-activated potassium channel activity (12); kainate selective glutamate receptor activity (1)
Aspect: molecular function
Evidence codes: IDA direct assay; IEA electronic annotation; ISS sequence or structural similarity

Genes annotated directly (3):
- tmem38b.L (transmembrane protein 38B L homeolog): enables, IDA PMID:30770441; IEA
- tmem38b.S (transmembrane protein 38B S homeolog): enables, IEA; ISS
- tmem38a.L (transmembrane protein 38A L homeolog): enables, IEA; ISS

Genes annotated directly: enables, IEA (22):
kcnj13.S, kcnk1.L, kcnk1.S, kcnk10.L, kcnk10.S, kcnk13.L, kcnk13.S, kcnk15.L, kcnk15.S, kcnk16.L, kcnk2.L, kcnk2.S, kcnk5.S, kcnk6.L, kcnk6.S, kcnk7.L, kcnk9.L, kcnq1.L, kcnq1.S, kcnq2.L, kcnq4.S, tmem38a.S

Further genes annotated to more specific terms (92):
kcng2.S, kcna1.S, kcnj1.L, kcnh5.L, kcnd3.L, kcnn3.L, kcnj14.S, kcnc3.L, kcnj2.L, kcnab2.S, kcnb2.S, kcnn4.L, kcna2.S, kcna1.L, kcnj8.L, kcnf1.S, kcnb1.S, kcnj2.S, kcnmb4.S, kcnn3.S, kcnj14.L, kcnj22.L, kcnmb4.L, kcnj5.L, kcnd1.S,
kcns3.S, kcnn2.S, kcna3.L, snap25.L, kcns1.L, kcna10.L, kcnn1.S, kcna4.S, cnga3.L, kcnj16.L, kcnj11.L, kcnj10.S, kcng2.L, kcnj15.S, kcnmb3.L, kcne5.L, snap25.S, kcna2.L, kcnmb1.S, kcnj21.S, kcna5.L, kcna10.S, kcnj16.S, kcnmb1.L, kcnh6.S,
kcnh5.S, kcnh4.L, kcnab1.L, kcna7.L, grik2.S, kcne3.S, cnga2.L, kcnj3.S, kcnj5.S, kcne2.L, kcna6.L, kcnc2.S, kcnmb3.S, kcnab1.S, kcnj15.L, kcnab3.L, kcnj8.S, kcnj9.L, kcng4.S, kcnn2.L, kcnj10.L, kcnj11.S, kcnab3.S, kcng4.L, kcng3.S,
kcna3.S, kcnc1.S, kcnh3.L, kcnab2.L, kcng3.L, kcne4.S, kcne1.L, kcnd3.S, kcnv1.L, kcnj12.S, kcna6.S, kcnj1.S, kcnv2.L, kcna7.S, kcnj21.L, kcnj12.L, kcnf1.L
